D-lactate dehydrogenase (NAD+) activity
Gallus gallus, Gene Ontology annotations

Catalysis of the reaction: (R)-lactate + NAD+ = H+ + NADH + pyruvate.

Identifier: GO:0008720
Parent terms: is a D-lactate dehydrogenase activity; is a (2R)-2-hydroxyacid dehydrogenase (NAD+) activity
Aspect: molecular function
Evidence codes: IBA biological aspect of ancestor

Genes annotated directly (1):
- LDHD (lactate dehydrogenase D): enables, IBA
